Organism: Rattus norvegicus
Source: Wikipathways, Enrichment Map gene sets

Genes (2):
Pparg, Wnt3a

Pathway: Wnt myofibroblastic activation of hepatic stellate cells
Identifier: WP3649
